Childhood Glioblastoma
Homo sapiens, Harmonizome dataset DisGeNET Gene-Disease Associations

Link: https://www.disgenet.org/browser/0/1/0/C0280474
Set type: disease
Association: gene-disease associations curated from genetic association studies
Measurement: genetic association by data aggregation from genome-wide association and other genetic association studies

Genes (2242):
A1BG, ABCA1, ABCB1, ABCB6, ABCC1, ABCC3, ABCC5, ABCC8, ABCG2, ABL1, ABO, ACACA, ACACB, ACAT1, ACE, ACKR3, ACOT7, ACP1, ACP3, ACSS2, ACTB, ACTBL2, ACTC1, ACTG1, ACTG2,
ACTL8, ACTN4, ADA, ADAM10, ADAM12, ADAM17, ADAM19, ADAM23, ADAMTS4, ADAMTS5, ADARB1, ADARB2, ADCYAP1, ADCYAP1R1, ADD3, ADGRA2, ADGRB1, ADGRB3, ADGRE2, ADGRE3, ADGRE5, ADGRG1, ADGRL4, ADI1, ADIPOQ,
ADM, ADRA1A, ADRA2B, AEBP1, AFDN, AGAP2, AGR2, AGRP, AGT, AGXT, AHNAK, AHR, AHSA1, AHSG, AIF1, AIFM1, AIM2, AIMP1, AIMP2, AJAP1, AJUBA, AKAP1, AKR1B1, AKR1B10, AKT1,
AKT1S1, AKT2, AKT3, ALB, ALCAM, ALDH1A1, ALDH1A3, ALDH3A1, ALDH7A1, ALG2, ALK, ALKBH1, ALKBH2, ALKBH5, ALOX5, AMFR, AMH, AMOTL2, ANG, ANGPT1, ANGPT2, ANGPT4, ANGPTL2, ANGPTL3, ANGPTL4,
ANKRD36B, ANKS4B, ANO1, ANO6, ANOS1, ANP32B, ANXA2, ANXA5, ANXA7, APAF1, APC, APEX1, API5, APLN, APLNR, APLP2, APOA1, APOE, APP, APPL2, APRT, AQP4, AQP8, AQP9, AR,
AREG, ARF1, ARF4, ARFGEF1, ARFGEF2, ARG1, ARG2, ARHGAP1, ARHGAP21, ARHGAP24, ARHGAP26, ARHGEF11, ARHGEF2, ARHGEF26, ARHGEF28, ARHGEF7, ARL4C, ARNT2, ARR3, ARRB1, ART1, ASAH1, ASAP1, ASAP2, ASCC1,
ASCL1, ASIC1, ASIC3, ASIC4, ASL, ASPG, ASPM, ASS1, ATAD2B, ATF1, ATF5, ATF6, ATG4B, ATG5, ATG7, ATG9A, ATM, ATMIN, ATP1A1, ATP1A3, ATP1B2, ATP23, ATP2A2, ATP5F1A, ATP5F1B,
ATP6AP2, ATP6V0A2, ATP7A, ATP7B, ATR, ATRX, AURKA, AURKB, AVEN, AXIN1, AXIN2, AXL, AZIN2, B3GAT1, BAALC, BACE1, BACH1, BAD, BAG3, BAK1, BATF2, BAX, BBC3, BCAN, BCAR1,
BCAT1, BCAT2, BCHE, BCL2, BCL2A1, BCL2L1, BCL2L11, BCL2L12, BCL2L13, BCL2L2, BCL2L2-PABPN1, BCL3, BCL6, BCR, BDKRB1, BDNF, BECN1, BEX2, BHLHE22, BHLHE40, BHLHE41, BIRC3, BIRC6, BMAL1, BMI1,
BMP1, BMP2, BMP4, BMP7, BMPR1B, BMX, BNIP3L, BRAF, BRCA1, BRCA2, BRCC3, BRD2, BRD4, BRD8, BRMS1L, BRS3, BSG, BTC, BTG1, BTG2, BTK, BTRC, BUB1, BUB1B, BUB3,
C12orf75, C1D, C1QTNF1, C1QTNF8, C4BPA, C6orf47, CA12, CA9, CAD, CADM1, CALCR, CALCRL, CALM1, CALM2, CALM3, CALR, CAMK2B, CAMKMT, CAMTA1, CAP1, CAPG, CAPN1, CAPN2, CARD14, CASP1,
CASP2, CASP3, CASP7, CASP8, CASP9, CASR, CAST, CAT, CAV1, CAV2, CAVIN1, CBFA2T2, CBL, CBLL2, CBS, CBX3, CBX7, CCDC6, CCHCR1, CCK, CCL11, CCL18, CCL2, CCL20, CCL3,
CCL4, CCL5, CCL8, CCN1, CCN2, CCN3, CCN4, CCNA2, CCNB1, CCND1, CCND2, CCND3, CCNE1, CCNG2, CCNO, CCR1, CCR10, CCR3, CCR5, CCR6, CCRL2, CCT2, CCT3, CCT5, CCT6A,
CCT7, CD109, CD14, CD151, CD160, CD163, CD164, CD19, CD1C, CD200, CD22, CD226, CD24, CD274, CD276, CD28, CD33, CD34, CD38, CD3D, CD40, CD44, CD46, CD47, CD58,
CD63, CD68, CD69, CD70, CD86, CD9, CD93, CD99, CDC14B, CDC20, CDC25A, CDC42, CDC42BPA, CDC7, CDH1, CDH11, CDH13, CDH19, CDH2, CDH5, CDK1, CDK18, CDK2, CDK20, CDK3,
CDK4, CDK5, CDK6, CDK7, CDK9, CDKL1, CDKN1A, CDKN1B, CDKN2A, CDKN2B, CDKN3, CDO1, CDS1, CDSN, CDX2, CEACAM3, CEACAM5, CEACAM7, CEBPB, CEBPD, CEBPZ, CELF2, CEP350, CEP55, CEP85L,
CFH, CFLAR, CFTR, CH25H, CHAF1A, CHD4, CHD5, CHD7, CHEK1, CHEK2, CHI3L1, CHL1, CHRM3, CHST15, CHSY1, CHTOP, CIB1, CIC, CIMAP3, CKB, CLCN3, CLDN4, CLDN5, CLEC18B, CLEC5A,
CLIC1, CLK2, CLN3, CLTC, CLU, CMA1, CMTM1, CMTM3, CMYA5, CNBP, CNP, CNR1, CNTF, COL11A2, COL18A1, COL3A1, COL4A1, COMMD3-BMI1, COPS6, CORO1C, COX5A, COX5B, COX7A2, COX8A, CP,
CPEB1, CPEB4, CPOX, CPT1A, CPT1C, CREB1, CREB3, CREB3L2, CREBRF, CRH, CRIPTO, CRIPTO3, CRISP2, CRISPLD2, CRK, CRLF3, CRMP1, CRP, CRTC2, CRYAB, CRYZ, CSAD, CSE1L, CSF1R, CSF2,
CSF3, CSNK1E, CSNK2A1, CSNK2A2, CSPG4, CST3, CTAG1A, CTAG1B, CTBP1, CTCF, CTH, CTHRC1, CTLA4, CTNNA1, CTNNA3, CTNNB1, CTNND1, CTSB, CTSD, CTSG, CTSK, CTSL, CTSS, CUL1, CUX1,
CX3CR1, CXADR, CXCL10, CXCL11, CXCL12, CXCL14, CXCL16, CXCL6, CXCL8, CXCL9, CXCR1, CXCR2, CXCR3, CXCR4, CXCR6, CYB561, CYBB, CYC1, CYGB, CYP17A1, CYP19A1, CYP27A1, CYP27B1, CYP2B6, CYP2E1,
CYP46A1, CYP4B1, DAAM1, DAB1, DAP3, DAPK1, DAPK2, DAXX, DBH, DBI, DBT, DCDC2, DCHS1, DCN, DCT, DCTN4, DCTN6, DCX, DDIT3, DDR1, DDX6, DECR1, DEFB126, DEGS1, DEK,
DENR, DEPP1, DES, DGKA, DGKI, DGKZ, DHCR24, DHPS, DHX33, DIABLO, DIAPH1, DIAPH3, DICER1, DIO1, DIO2, DIP2A, DIRAS1, DIRAS3, DKK1, DKK3, DLC1, DLD, DLG3, DLGAP1, DLL4,
DLX2, DMBT1, DNAJC5, DNER, DNM1L, DNM2, DNMT1, DNMT3A, DOCK1, DOCK4, DOCK7, DOCK9, DOHH, DPF1, DPF2, DPP3, DPP4, DPYSL2, DPYSL5, DRAM1, DRD2, DRD5, DSC3, DST, DSTN,
DTX1, DUOX1, DUOXA1, DUSP1, DUSP2, DUSP26, DUSP6, DVL3, DYNC2H1, DYRK1A, E2F1, E2F2, E2F3, E2F5, E2F6, EBF3, EBI3, EBP, ECE1, ECHS1, ECT2, EDN1, EDN3, EDNRA, EDNRB,
EEF2K, EFEMP1, EFNB3, EGF, EGFLAM, EGFR, EGLN1, EGR1, EIF2AK1, EIF2AK2, EIF2AK3, EIF2AK4, EIF3A, EIF3B, EIF3E, EIF3M, EIF4E, EIF4E2, EIF4EBP1, EIF4G2, EIF5A, EIF5A2, EIF5B, ELAVL2, ELF4,
ELK1, ELK4, ELMO2, ELN, ELOVL2, EMC6, EMP1, EMP2, EMP3, EMX2, ENDOG, ENG, ENPEP, ENPP1, ENTPD1, EP300, EPAS1, EPHA1, EPHA2, EPHA3, EPHA4, EPHB2, EPN3, EPO, EPS8,
ERAP1, ERBB2, ERBB3, ERBB4, ERCC1, ERCC2, EREG, ERG, ERN1, ERRFI1, ERVFRD-1, ERVW-1, ESD, ESPL1, ESR1, ESR2, ESRRB, ETS1, ETS2, ETV2, ETV4, EXO1, EXOSC3, EZH2, EZR,
F10, F11R, F2, F2R, F2RL1, F3, F9, FA2H, FAAH, FABP4, FABP5, FABP7, FADS2, FAM107A, FANCA, FAP, FAS, FASLG, FAT1, FBLN7, FBP1, FBXO16, FBXW7, FCGR2A, FCGR2B,
FCGR2C, FDPS, FDXR, FECH, FEN1, FERMT3, FEZF2, FGF13, FGF2, FGF9, FGFR1, FGFR3, FGFR4, FGL2, FHIT, FHL1, FHL2, FHL5, FKBP4, FKBP5, FLNB, FLT1, FLT3LG, FLT4, FMOD,
FN1, FOCAD, FOLH1, FOS, FOSB, FOSL1, FOXA1, FOXC2, FOXD1, FOXD4L4, FOXG1, FOXK1, FOXM1, FOXN1, FOXO1, FOXO3, FOXP1, FOXP2, FOXP3, FPR1, FRAT1, FREM2, FRZB, FSCN1, FSD1,
FSD1L, FST, FSTL1, FTH1, FTL, FTO, FUS, FUT4, FYN, FZD10, FZD2, FZD4, FZD6, FZD7, G3BP1, G6PC1, GAB1, GAB2, GABPA, GABPB1, GABRA1, GADD45A, GADL1, GAL, GALNT14,
GAPDH, GAS1, GAST, GATA3, GATA4, GATA5, GATA6, GBP1, GCH1, GCLC, GCLM, GDE1, GDF15, GDF2, GDNF, GFAP, GGCT, GGPS1, GHRH, GHRHR, GINS3, GJA1, GJA3, GJB6, GK5,
GKN1, GLB1, GLI1, GLI2, GLI3, GLIS2, GLS, GLS2, GLUD1, GLUD2, GLUL, GMFB, GML, GNRH1, GNRHR, GOLGA4, GOLM1, GOLPH3, GOPC, GORASP1, GPD1, GPI, GPM6B, GPR151, GPR158,
GPR26, GPR37L1, GPR42, GPR55, GPR65, GPRC6A, GRAP2, GRIA1, GRIA2, GRIA4, GRK5, GRM2, GRN, GRP, GRPR, GSC, GSK3B, GSN, GSR, GSTK1, GSTP1, GSTT1, GTF2H1, H2AX, H3-3A,
H3-3B, H4C1, H4C11, H4C12, H4C13, H4C14, H4C15, H4C16, H4C2, H4C3, H4C4, H4C5, H4C6, H4C8, H4C9, HACD1, HAUS5, HAVCR2, HAX1, HBEGF, HBP1, HDAC1, HDAC3, HDAC4, HDAC5,
HDAC6, HDAC7, HDAC9, HECTD1, HELLS, HEPACAM, HES1, HEY1, HGF, HGFAC, HHAT, HHIP, HIF1A, HIF1AN, HIPK2, HJURP, HK2, HLA-C, HLA-DRA, HLA-E, HLA-G, HM13, HMGA1, HMGA2, HMGB1,
HMGB2, HMGB3, HMMR, HMOX1, HMOX2, HNF1A, HNRNPA2B1, HNRNPC, HNRNPDL, HNRNPL, HNRNPU, HOPX, HOXA10, HOXA11, HOXA13, HOXA9, HOXB1, HOXB13, HOXB2, HOXB3, HOXB4, HOXB5, HOXB6, HOXB7, HOXB8,
HOXB9, HOXC10, HOXC6, HOXC9, HOXD10, HP, HPCAL1, HPGD, HPGDS, HPR, HPSE, HRAS, HRG, HSDL2, HSF1, HSP90AA1, HSP90B1, HSPA1A, HSPA1B, HSPA4, HSPA5, HSPA8, HSPB1, HSPB2, HSPB3,
HSPB8, HSPG2, HTR7, HYOU1, IARS1, ICAM1, ID1, ID2, ID4, IDH1, IDH2, IDO1, IDUA, IER3, IFI27, IFIH1, IFNA1, IFNA13, IFNB1, IFNG, IGF1, IGF1R, IGF2, IGF2BP2, IGFBP2,
IGFBP3, IGFBP4, IGFBP6, IGFBP7, IGSF1, IGSF8, IKBKB, IKBKE, IL10, IL11, IL13, IL13RA2, IL15, IL17A, IL17B, IL18R1, IL1A, IL1B, IL1RN, IL2, IL20, IL21, IL22, IL22RA1, IL24,
IL2RA, IL31RA, IL34, IL4, IL4R, IL6, ILK, IMMP2L, IMPDH2, INA, ING1, ING4, ING5, INPP5B, INPP5K, INPPL1, INSM1, INSR, IQGAP1, IRF1, IRF3, IRF5, IRF9, IRS1, IRS2,
ISG20, ITGA10, ITGA2, ITGA2B, ITGA4, ITGA5, ITGA6, ITGA7, ITGA9, ITGAE, ITGAM, ITGAV, ITGB4, ITGB5, ITGB8, ITIH4, ITSN1, JAG1, JAG2, JAK2, JMJD6, JUN, JUNB, JUND, KAT2B,
KAT5, KAT8, KCNH1, KCNH2, KCNH4, KCNH8, KCNJ3, KDM1A, KDM2B, KDM5A, KDM6A, KDM6B, KDR, KHDRBS1, KIF11, KIF14, KIF3A, KIF4A, KIF5B, KIF5C, KIR2DS2, KIT, KLF4, KLF6, KLF8,
KLF9, KLK6, KLRC3, KLRC4-KLRK1, KLRK1, KMT2A, KMT2B, KMT2D, KPNA2, KPNB1, KRAS, KRIT1, KYNU, L1CAM, L2HGDH, LAG3, LAMA2, LAMA5, LAMC2, LAPTM4B, LASP1, LAT, LCMT1, LCN1, LCN2,
LCP2, LDHA, LDLR, LEF1, LEP, LEPR, LGALS1, LGALS3, LGALS8, LGI1, LGMN, LGR5, LGR6, LHFPL3, LIF, LIG4, LILRB1, LIMK1, LIN28A, LMLN, LMNA, LNPEP, LOC102724428, LOC105371045, LOX,
LPAR2, LPAR3, LRG1, LRIG1, LRIG2, LRIG3, LRP1, LRP1B, LRP6, LRRC4, LSS, LY96, LYN, LZTR1, MACC1, MACF1, MAD1L1, MAF1, MAGEA1, MAGED4, MAGED4B, MAK16, MALT1, MAOA, MAOB,
MAP1B, MAP1LC3B, MAP2, MAP2K1, MAP2K3, MAP2K6, MAP2K7, MAP3K1, MAP3K11, MAP3K2, MAP4K4, MAPK1, MAPK11, MAPK14, MAPK3, MAPK8, MAPK8IP2, MAPK9, MAPKAP1, MARCHF9, MARCKS, MARCKSL1, MARK2, MARK4, MAST2,
MATK, MAZ, MBD2, MBP, MBTPS1, MC4R, MCAT, MCL1, MCOLN1, MCOLN2, MCRS1, MCTS1, MDK, MDM2, MDM4, MED25, MEFV, MELK, MERTK, MET, METAP2, METTL3, MFAP1, MGAT1, MGAT5,
MGMT, MGP, MIA, MIB1, MICAL2, MIF, MIIP, MIP, MKI67, MKNK2, MLH1, MME, MMP1, MMP12, MMP14, MMP15, MMP16, MMP19, MMP2, MMP28, MMP3, MMP9, MMRN1, MNX1, MPC1,
MPC2, MPEG1, MPL, MPP1, MPRIP, MPST, MPZL2, MRC1, MRGPRX1, MRGPRX3, MRGPRX4, MRPL28, MRPL41, MRPS30, MRTFA, MSC, MSH2, MSH3, MSH6, MSI1, MSI2, MSLN, MSMB, MSN, MST1,
MST1R, MSX1, MT-CO2, MTAP, MTDH, MTOR, MTPAP, MTRR, MTSS1, MTTP, MUC13, MUC4, MUL1, MVP, MXD1, MXD3, MXI1, MYB, MYBL2, MYBPH, MYC, MYCN, MYH2, MYL9, MYO1C,
MYT1, MYT1L, MZB1, NAA25, NAA30, NAB2, NAMPT, NANOG, NANS, NAP1L1, NAPSA, NBN, NCAM1, NCK1, NCOR2, NCR1, NCR2, NCR3, NDN, NDRG1, NDRG2, NDRG4, NDST1, NDUFA13, NECTIN1,
NECTIN4, NEDD8, NEDD9, NEFL, NEIL3, NEK2, NEK8, NEK9, NELL1, NELL2, NEO1, NES, NEU1, NEU3, NEU4, NEURL1, NF1, NF2, NFAT5, NFATC1, NFATC2, NFE2L2, NFIA, NFIB, NFKB1,
NFKBIA, NFKBIZ, NGB, NGF, NHERF1, NIBAN2, NIF3L1, NINJ1, NKD1, NLGN3, NLK, NLRP12, NLRP2, NME2, NME3, NMI, NMS, NNMT, NOB1, NOLC1, NOP2, NOP53, NOS1, NOS2, NOS3,
NOTCH1, NOTCH2, NOTCH3, NOVA1, NOX1, NOX4, NOX5, NPM1, NPPA, NQO1, NR0B2, NR1D2, NR1I2, NR1I3, NR2E1, NR2F2, NR4A1, NRAS, NREP, NRG1, NRP1, NRP2, NSUN5, NT5C2, NT5E,
NTN1, NTN4, NTRK1, NTS, NTSR1, NUAK2, NUCB2, NUCLEOLIN, NUDT1, NUDT21, NUMB, NUP43, NUP62, NUP98, NUPR1, NUSAP1, NXT1, OCA2, OCRL, OIP5, OLIG2, OPCML, OPRL1, OPRM1, OPTN,
ORAI1, ORAI2, OSM, OSMR, OXER1, OXTR, P2RX7, P4HB, PABPC1, PAEP, PAFAH1B1, PAK1, PAK4, PAM, PANK2, PAPOLA, PARG, PARP1, PARP3, PATZ1, PAX5, PAX6, PAX7, PBK, PCBP2,
PCDH10, PCDH8, PCGF1, PCLAF, PCNA, PCSK6, PDAP1, PDCD1, PDCD10, PDCD1LG2, PDCD4, PDCD6, PDE12, PDE1C, PDE4A, PDE4D, PDGFB, PDGFRA, PDGFRB, PDIA6, PDIK1L, PDK1, PDK3, PDK4, PDLIM1,
PDLIM5, PDPN, PDXP, PEA15, PECAM1, PFKFB2, PFKFB3, PFKFB4, PFKM, PFN1, PGF, PGK1, PGR, PHF14, PHF19, PHF20, PHF3, PHF6, PHLDB1, PHLPP1, PI15, PIAS3, PID1, PIEZO1, PIK3C3,
PIK3CA, PIK3CB, PIK3CD, PIK3CG, PIK3R1, PIK3R2, PIK3R3, PIM1, PIM3, PIN1, PIP4K2A, PITX1, PIWIL1, PIWIL4, PKD1, PKD2, PKD2L1, PKM, PKMYT1, PLA2G4A, PLAAT4, PLAU, PLAUR, PLCB1, PLD2,
PLEC, PLEK, PLEKHM2, PLG, PLK1, PLK4, PLK5, PLOD2, PLP2, PLPP1, PLPP3, PLXDC1, PLXNA2, PLXNA4, PMEPA1, PML, PMS2, PNO1, PNOC, PNP, POLD1, POLD4, POLDIP2, POLE, POLE4,
POLG2, POLK, POLL, POLR1C, POMGNT1, POSTN, POTEF, POTEM, POU1F1, POU2F1, POU5F1, PPARA, PPARG, PPARGC1A, PPIA, PPID, PPIF, PPP1CA, PPP1R12C, PPP1R13B, PPP1R13L, PPP1R15A, PPP1R1A, PPP1R1B, PPP1R1C,
PPP1R2C, PPP2R5E, PPT1, PRAP1, PRDX1, PRDX2, PRELP, PREX1, PRIMA1, PRKAA1, PRKAA2, PRKAB1, PRKAR1A, PRKCA, PRKCB, PRKCE, PRKCI, PRKD1, PRKD2, PRKDC, PRKN, PRL, PRMT1, PRMT2, PRMT5,
PRMT8, PRNP, PROCR, PRODH, PROM1, PROX1, PRRT2, PRSS55, PRUNE2, PSAT1, PSD, PSG2, PSMB4, PSMB9, PSMC6, PSMD12, PSMD9, PSMG1, PTBP1, PTBP2, PTBP3, PTCH1, PTEN, PTF1A, PTGDS,
PTGFRN, PTGS1, PTGS2, PTHLH, PTK2, PTK2B, PTN, PTP4A3, PTPA, PTPN1, PTPN11, PTPN12, PTPN14, PTPN2, PTPN3, PTPN6, PTPRF, PTPRT, PTPRZ1, PTPRZ2, PUM2, PVR, PXN, PYCARD, PYGO2,
QKI, RAB3GAP1, RAB40B, RABGEF1, RAC1, RAC2, RAC3, RACK1, RAD18, RAD51, RAD51B, RAD54L, RAF1, RAI14, RALBP1, RAMP3, RAN, RANBP2, RAP1A, RAP1B, RARA, RARG, RARRES2, RASA1, RASGRF1,
RASL10A, RB1, RB1CC1, RBBP4, RBL2, RBM14, RBMS3, RBPJ, RCAN1, RCC2, RDX, RECK, RECQL, RECQL4, REG3A, RELA, RELN, REN, REST, RET, REV3L, RFC4, RFX1, RHBDD1, RHOC,
RIGI, RIN2, RIOK1, RIOK2, RIOX1, RIOX2, RIPK1, RIPK2, RIPK3, RMC1, RMDN1, RMDN2, RMDN3, RNASE3, RNASEH2A, RND1, RND3, RNF123, RNF135, RNF138, RNF168, RNF19A, RNF41, RNMT, ROBO1,
ROBO3, ROCK1, ROCK2, ROR2, ROS1, RPL17, RPL17-C18orf32, RPL36A, RPL5, RPS15, RPS15A, RPS27, RPS3, RPS6, RPS6KA3, RPS6KB1, RRAD, RRM2, RSU1, RTEL1, RTKN, RTL10, RUNX1, RUNX2, RUNX3,
RWDD3, RYBP, S100A1, S100A10, S100A11, S100A4, S100A8, S100A9, S100B, S1PR1, S1PR5, SAA1, SALL4, SARDH, SART1, SAT1, SATB1, SAV1, SCAP, SCG5, SCNN1A, SCO1, SCO2, SCYL1, SDCBP,
SEC61G, SELP, SEMA3A, SEMA3B, SEMA3C, SEMA3D, SEMA3E, SEMA6A, SEMA6B, SEPTIN14, SEPTIN7, SERP1, SERPINA3, SERPINB1, SERPINB6, SERPINE1, SERPINE2, SERPINF1, SERPING1, SERPINH1, SERPINI1, SESN2, SETD2, SETMAR, SFRP1,
SFRP4, SGK1, SGSM3, SGTA, SH3GL2, SH3GL3, SHC1, SHC3, SHPRH, SIAH1, SIGLEC9, SIK1, SIRT1, SIRT2, SIRT3, SIRT5, SIRT6, SIX3, SKA1, SKI, SKP2, SLAMF1, SLC12A2, SLC12A3, SLC12A4,
SLC12A9, SLC15A3, SLC16A1, SLC16A3, SLC16A4, SLC17A7, SLC18A1, SLC1A1, SLC1A3, SLC1A5, SLC20A1, SLC22A3, SLC22A8, SLC25A37, SLC26A3, SLC27A3, SLC2A1, SLC2A3, SLC2A4RG, SLC35F1, SLC37A4, SLC38A1, SLC38A3, SLC38A5, SLC39A9,
SLC3A1, SLC3A2, SLC4A1, SLC52A2, SLC5A2, SLC5A5, SLC67A1, SLC6A8, SLC7A11, SLC7A13, SLC7A4, SLC7A5, SLC7A7, SLC8A2, SLC9A1, SLC9A9, SLCO6A1, SLFN11, SLFN5, SLIT2, SLN, SLTM, SLURP1, SMAD1, SMAD2,
SMAD3, SMAD4, SMAD7, SMARCA1, SMARCA2, SMARCA4, SMARCAL1, SMARCB1, SMC1A, SMG1, SMN1, SMN2, SMO, SMR3B, SMUG1, SNAI1, SNAI2, SNAI3, SNAPC2, SNCA, SNED1, SNRPB, SNRPN, SNW1, SOAT1,
SOCS1, SOCS3, SOCS6, SOD1, SOD2, SOHLH1, SORBS1, SORT1, SOS1, SOX1, SOX11, SOX17, SOX2, SOX3, SOX4, SOX5, SOX7, SOX9, SP1, SP100, SPAG4, SPAG9, SPARC, SPARCL1, SPAST,
SPATA2, SPG7, SPHK1, SPHK2, SPHKAP, SPINT1, SPINT2, SPP1, SPPL3, SPRY1, SPZ1, SQSTM1, SRC, SREBF1, SRGAP1, SRGN, SRL, SRPK1, SRRM2, SRRT, SRSF3, SSBP2, SST, SSTR4, ST13,
ST6GAL1, ST8SIA1, ST8SIA4, STAG2, STAT1, STAT2, STAT3, STAT5A, STAT5B, STAT6, STC1, STC2, STEAP3, STIM1, STING1, STIP1, STK11, STK17A, STMN1, STMN3, STPG4, STS, SUB1, SUGP1, SULT1A1,
SUMO1, SUZ12, SWAP70, SYBU, SYNJ1, SYNJ2, SYNM, SYP, SYT1, SYT7, TAAR1, TAC1, TACC3, TACR1, TACSTD2, TAFAZZIN, TARDBP, TAS2R38, TAT, TAX1BP3, TBC1D9, TBPL1, TBX2, TCF4, TCFL5,
TCHP, TCP1, TCTN1, TDO2, TDP1, TEAD1, TEK, TENM1, TENT4A, TENT4B, TEP1, TERF1, TERF2, TERF2IP, TERT, TES, TESC, TET1, TET2, TET3, TF, TFAM, TFEB, TFPI2, TFRC,
TGFA, TGFB1, TGFB2, TGFBI, TGFBR2, TGM2, TGM5, THBS1, THEM4, THY1, TICAM2, TIGAR, TIMP1, TIMP2, TIMP3, TIMP4, TINAGL1, TIPE3, TLCD3B, TLE1, TLK2, TLR1, TLR4, TLR9, TM7SF2,
TMED7, TMED7-TICAM2, TMEM176A, TMEM18, TMEM59, TMEM71, TMPO, TMPRSS13, TMSB4X, TNC, TNF, TNFAIP3, TNFRSF10B, TNFRSF10C, TNFRSF11A, TNFRSF12A, TNFRSF13B, TNFRSF19, TNFRSF1A, TNFRSF6B, TNFSF10, TNFSF12, TNFSF12-TNFSF13, TNFSF13, TNFSF13B,
TNFSF14, TNFSF4, TNKS, TNN, TNS2, TOP1, TOP2A, TP53, TP53BP1, TP53I3, TP73, TPI1, TPM3, TPP1, TPR, TPTEP2-CSNK1E, TRADD, TRAF1, TRAF2, TRAF6, TRAM1, TRAP1, TREH, TREM2, TRH,
TRIB2, TRIM13, TRIM14, TRIM24, TRIM27, TRIM28, TRIM3, TRIM45, TRIM48, TRIM8, TRIM9, TRIOBP, TRIP6, TRPA1, TRPC6, TRPM2, TRPM7, TRPM8, TRPV1, TRPV2, TSC1, TSC2, TSGA13, TSHZ3, TSPAN31,
TSPAN8, TSPO, TTK, TUB, TUBA1B, TUBB3, TUBB4A, TUBGCP2, TUBGCP3, TUG1, TUSC1, TUSC2, TUSC3, TWIST1, TXLNA, TXN, TXNIP, TYK2, TYMP, TYMS, TYROBP, UBA3, UBAP2L, UBE2S, UCN,
UGCG, UHMK1, UHRF1, ULBP1, ULBP3, ULK3, UNG, UPF1, UPRT, UQCRFS1, USF1, USP1, USP13, USP15, USP26, USP3, USP4, USP48, USP5, USP7, USP9X, UTRN, VAMP8, VANGL1, VANGL2,
VAT1, VAV3, VCAM1, VCL, VCP, VDAC1, VDR, VEGFA, VEGFB, VEGFC, VEGFD, VGF, VIM, VIPR1, VOPP1, VPS11, VPS51, VSIG4, VTCN1, VTN, VWF, WBP2, WDR11, WDTC1, WEE1,
WIF1, WIPF1, WIPF3, WLS, WNK1, WNK2, WNT10B, WNT2, WNT3A, WNT5A, WNT7B, WT1, WTAP, WWOX, WWTR1, XAF1, XIAP, XPO1, XRCC1, XRCC3, XRCC6, YAP1, YBX1, YEATS4, YWHAG,
YWHAZ, YY1, ZBTB18, ZBTB35, ZEB1, ZEB2, ZFHX4, ZFP36, ZFP57, ZHX1, ZMIZ1, ZMYND11, ZNF217, ZNF436, ZNF654, ZNHIT2, ZNRD2
